# KCNMB3 IDG ionchannel ARCHS4 coexpression

Organism: Homo sapiens
Source: Enrichr library ARCHS4 IDG Coexp
Set type: genes whose expression correlates most with the named gene across public RNA-seq samples
Resource: http://amp.pharm.mssm.edu/archs4

Genes (299):
ABC13-47488600E17.1, ABCB9, ABRAXAS1, AC005176.2, AC156455.2, ACKR2, ADGRD2, AFMID, AGO3, AL353898.1, AL354828.2, AL365202.1, ALG11, ALG14, AMD1P4, ANGPT4, ANKRD20A3P, AP005901.1, AP006285.1, AP006285.2, AP4S1, APOBEC3G, ARHGAP28, ARMC10P1, BCL2L14,
BNIP3P28, C12orf43, C12orf60, C17orf75, C2orf81, C2orf92, C4orf36, C5AR2, C6orf141, C6orf163, CA5A, CABP4, CASP16P, CATSPER2, CATSPERB, CATSPERG, CBX3P5, CCDC122, CCDC144CP, CCDC157, CEACAM22P, CFAP69, CFAP74, CFAP97D1, CHAF1B,
CHRNA7, CHRNB4, CLLU1, CMC2, CTB-134H23.3, CTC-281F24.3, CTC-559E9.6, CTD-2026D20.3, CTD-2290C23.1, CTD-2521M24.4, CTD-2547L16.3, CYP3A43, DECR2, DEPDC4, DISP2, DOCK8-AS1, DSTNP2, EFCAB3, EFCAB5, F2RL3, FAAP24, FAM133B, FAM133DP, FAM151B, FAM221A,
FBXL18, FBXO48, FOXL2NB, FRMD8P1, GABPB2, GALR1, GEMIN6, GLIPR1L2, GPR148, GPR82, GRM6, GSTO2, GTF2IP7, HCAR1, HINFP, HMGB1P8, HNRNPA1P58, HSP90AA4P, HSPE1P6, IDO2, IL12RB1, IL17REL, IPO5P1, IPO7P1, IZUMO1,
IZUMO2, KB-1980E6.2, KCNG4, KCNMB3P1, KCTD18, KIF6, KIR2DS2, KIR3DX1, KLC3, KRT42P, KRTAP9-6, LCTL, LGSN, LHFPL5, LINC02210, LLPH, LRMDA, LRRC36, LRRC57, LRRC74BNL, LRTM1, MAP1B, MAPRE1P1, MARVELD3, MCF2L2,
MDM4, MDS2, MED15P9, METTL2B, MITD1, MOGAT3, MORN3, MPLKIP, MPV17L, MRPS17P1, MTCO1P25, MTND4P30, NKAP, NME6, NPFFR1, NUGGC, ODF2L, OLA1P2, OLA1P3, OLAH, OPHN1, OPRM1, OR11A1, OR7D2, OR8B5P,
P2RX5-TAX1BP3, PABPC1P11, PBOV1, PCDH11Y, PCDHA9, PCDHB1, PCDHGA8, PDCD6IPP2, PDE4C, PGBD4, PKD1L2, PLEKHD1, POLN, PPP5D1P, PRSS27, PTBP2, PTCHD1, PTGES3L, PTGR2, RAD51D, RAMAC, RILPL1, RP1-217P22.2, RP1-296G17.3, RP11-1016B18.1,
RP11-1110J8.1, RP11-111M22.2, RP11-153M7.3, RP11-15G8.1, RP11-169L17.3, RP11-252A24.2, RP11-266L9.1, RP11-286N22.8, RP11-307A17.2, RP11-367G18.2, RP11-402K9.1, RP11-570L14.1, RP11-586D19.1, RP11-617J18.1, RP11-63K6.1, RP11-646I6.3, RP11-689J19.1, RP11-74M13.4, RP11-762H8.2, RP11-77H9.1, RP11-809N15.3, RP4-701O16.5, RP5-1000K24.2, RP5-1198O20.5, RPGRIP1L,
RPL23AP23, RPL23AP87, RPS6KA5, RSKR, RSPH3, RUFY2, SANBR, SCAI, SFXN2, SH2D3A, SH2D6, SIGLEC8, SLC14A2, SLC25A16, SLC25A39P1, SLC30A2, SLC35E3, SLC36A2, SLC5A5, SLC9A4, SLFN12L, SLIRP-OT1, SNRNP35, SPATA6L, SPC25,
SPINK9, SRP14, SSX3, SSX6P, SUZ12P1, TCEANC2, TCF23, TIGIT, TLCD2, TMC2, TMEM105, TMEM116, TMEM192, TMEM213, TMEM266, TMEM68, TNFRSF9, TPTE2P2, TRA2A, TRAPPC2, TRBV5-5, TRIM69, TRIM73, TRMT9B, TRPV1,
TSLIG3C, TVP23C, TVP23CP1, UBA52P5, UBA6, UBXN2A, UGT2A1, UQCRHL, USHBP1, WFDC1, XCL1, XCL2, XKR9, XPNPEP3, YWHAQP5, ZBTB25, ZBTB8A, ZBTB8B, ZC3H12D, ZC3H8, ZKSCAN3, ZNF101, ZNF26, ZNF268, ZNF283,
ZNF321P, ZNF347, ZNF382, ZNF486, ZNF506, ZNF527, ZNF556, ZNF665, ZNF667, ZNF674, ZNF713, ZNF716, ZNF726, ZNF766, ZNF788P, ZNF793, ZNF8, ZNF814, ZNF843, ZNF844, ZNF891, ZNF99, ZNHIT3, ZYG11A
